morphogenesis of follicular epithelium (GO:0016333)
Drosophila melanogaster, FlyEnrichr library GO Biological Process GeneRIF Predicted zscore

Set type: genes predicted for the term from their co-expression with genes already linked to it

Genes (39):
- aop (anterior open)
- babo (baboon)
- bowl (brother of odd with entrails limited)
- Cirl (Calcium-independent receptor for alpha-latrotoxin)
- CrebA (Cyclic-AMP response element binding protein A)
- Csk (C-terminal Src kinase)
- DCP2 (Decapping protein 2)
- Fak (Focal adhesion kinase)
- Fas3 (Fasciclin 3)
- fj (four-jointed)
- fs(1)h (female sterile (1) homeotic)
- fz2 (frizzled 2)
- hep (hemipterous)
- Inx2 (Innexin 2)
- jing (jing)
- jub (Ajuba LIM protein)
- Kdm2 (Lysine demethylase 2)
- kibra (kibra)
- kto (kohtalo)
- kuz (kuzbanian)
- N (Notch)
- Psi (P-element somatic inhibitor)
- Ptp10D (Protein tyrosine phosphatase 10D)
- robo1 (roundabout 1)
- robo2 (roundabout 2)
- Rok (Rho kinase)
- sd (scalloped)
- Sos (Son of sevenless)
- Src42A (Src oncogene at 42A)
- T48 (Transcript 48)
- tara (taranis)
- Tollo (tollo)
- mTor (mechanistic Target of rapamycin)
- Trl (Trithorax-like)
- tsh (teashirt)
- ttk (tramtrack)
- Vang (Van Gogh)
- Wnt5 (Wnt oncogene analog 5)
- wts (warts)
